Organism: Homo sapiens
Source: Harmonizome dataset GO Molecular Function Annotations 2025
Set type: molecular function
Association: gene-molecular function associations from curated gene annotations
Measurement: association by literature curation

Genes (17):
- ACKR2 (atypical chemokine receptor 2)
- ACKR4 (atypical chemokine receptor 4)
- CCR1 (C-C motif chemokine receptor 1)
- CCR2 (C-C motif chemokine receptor 2)
- CCR3 (C-C motif chemokine receptor 3)
- CCR5 (C-C motif chemokine receptor 5)
- CCR6 (C-C motif chemokine receptor 6)
- CCR8 (C-C motif chemokine receptor 8)
- CCR9 (C-C motif chemokine receptor 9)
- CCRL2 (C-C motif chemokine receptor like 2)
- CMKLR1 (chemerin chemokine-like receptor 1)
- CNOT6 (CCR4-NOT transcription complex subunit 6)
- CX3CR1 (C-X3-C motif chemokine receptor 1)
- CXCR1 (C-X-C motif chemokine receptor 1)
- CXCR3 (C-X-C motif chemokine receptor 3)
- GPR17 (G protein-coupled receptor 17)
- XCR1 (X-C motif chemokine receptor 1)

Set: G protein-coupled chemoattractant receptor activity
Link: http://amigo.geneontology.org/amigo/term/GO:0001637
